Cell type: Interstitial cells, Heart
Species: Homo sapiens
Database: singleCellBase
Subtypes: Valve interstitial cells (vics)
Papers: Cell-Type Transcriptome Atlas of Human Aortic Valves Reveal Cell Heterogeneity and Endothelial to Mesenchymal Transition Involved in Calcific Aortic Valve Disease
Tissue: Heart

Markers, PMID 33086873 (5):
COL1A1, COL3A1, FOS, HSPA6, SPARC
